Phenotype: mating response
Species: Candida albicans SC5314
Database: Candida Genome Database phenotype annotations
Description: The interaction between organisms leading to mating.
Identifier: APO:0000032
Parent terms: is a sexual cycle
Aspect: observable

Genes whose perturbation gives this phenotype (1):
- STE2 (alpha-factor pheromone receptor): null, homozygous diploid, classical genetics, the third cytoplasmic loop (IC3) is critical for the response to α pheromone by opaque a cells PMID:21998194
